Disease: anaplastic large cell lymphoma
Species: Mus musculus
Database: Alliance of Genome Resources disease annotations
Description: A non-Hodgkin lymphoma involving aberrant T-cells.
Identifier: DOID:0050744
Synonyms: anaplastic large-cell lymphomas; CD30+ Anaplastic Large Cell Lymphoma; CD30 Positive Anaplastic Large Cell Lymphoma; Ki 1 Lymphoma; Ki-1 Lymphomas; Lymphoma, Large-Cell, Ki-1
Parent terms: is a T-cell non-Hodgkin lymphoma
Evidence codes: IEA electronic annotation

Associated genes (2):
- Junb (jun B proto-oncogene, AP-1 transcription factor subunit): marker via orthology, IEA based on JUNB (Hsa)
- Irf4 (interferon regulatory factor 4): implicated via orthology, IEA based on IRF4 (Hsa)
